PEX6
Homo sapiens, miEAA, miRTarBase mature

microRNAs (10):
hsa-miR-1292-3p hsa-miR-1207-3p hsa-miR-937-3p hsa-miR-4731-5p hsa-let-7b-5p hsa-miR-149-5p hsa-miR-8089 hsa-let-7c-5p hsa-miR-4700-5p hsa-miR-4667-5p
